Organism: Homo sapiens
Source: SynGO expert annotations, shown on human orthologs

Genes annotated directly (7):
- AGAP1 (ArfGAP with GTPase domain, ankyrin repeat and PH domain 1): (Cultured neurons, Antibody, Confocal) PMID 27713690
- ARC (activity regulated cytoskeleton associated protein): (Cultured neurons, Over-expression, Confocal) PMID 17088211
- CLSTN1 (calsyntenin 1): (Cultured neurons, Antibody, Confocal) PMID 24966372
- KIF21B (kinesin family member 21B): (Intact tissue, Cultured neurons, Genetic transformation, Over-expression, Antibody, Electron Microscopy, Confocal) PMID 29949770
- NSG1 (neuronal vesicle trafficking associated 1): (Cultured neurons, Antibody, Confocal) PMID 12070131
- PIK3C3 (phosphatidylinositol 3-kinase catalytic subunit type 3): (Cultured neurons, Over-expression, Super resolution, Confocal) PMID 35318705
- SH3GL3 (SH3 domain containing GRB2 like 3, endophilin A3): (Cultured neurons, Over-expression, Confocal) PMID 17088211

Further genes annotated to more specific terms (17):
ABHD17A, ABHD17B, ANP32E, AP3M1, EEA1, GRIPAP1, MKLN1, MYO5B, RAB11A, RAB11FIP3, SNX1, SNX27, SNX6, STX12, TFRC, TMUB1, VPS26B

Synaptic term: postsynaptic endosome
Identifier: GO:0098845
Parent terms: under postsynapse
Child terms with annotated genes: postsynaptic endosome membrane (3); postsynaptic early endosome (5); postsynaptic recycling endosome (11)
